Organism: Mus musculus
Source: Gene Ontology annotations
Aspect: biological process
Evidence codes: IMP mutant phenotype; ISO sequence orthology

Genes annotated directly (2):
- Mtor (mechanistic target of rapamycin kinase): involved in, ISO
- Nol3 (nucleolar protein 3 (apoptosis repressor with CARD domain)): involved in, IMP PMID:24312627

GO term: negative regulation of muscle atrophy
Any process that stops, prevents, or reduces the frequency, rate, or extent of muscle atrophy.
Identifier: GO:0014736
Parent terms: is a regulation of muscle atrophy; is a negative regulation of muscle adaptation
Regulates: negatively regulates muscle atrophy
